Organism: Arabidopsis thaliana
Source: Gene Ontology annotations
Aspect: biological process
Evidence codes: IBA biological aspect of ancestor; IEA electronic annotation

Genes annotated directly: involved in, IEA; IBA (4):
MIOX1, MIOX2, MIOX4, MIOX5

GO term: inositol catabolic process
The chemical reactions and pathways resulting in the breakdown of inositol, 1,2,3,4,5,6-cyclohexanehexol, a growth factor for animals and microorganisms.
Identifier: GO:0019310
Synonyms: inositol breakdown; inositol catabolism; inositol degradation; vitamin Bh catabolic process; vitamin Bh catabolism
Parent terms: is a inositol metabolic process; is a polyol catabolic process
